deaminase activity
Homo sapiens, Harmonizome dataset GO Molecular Function Annotations 2015

Catalysis of the removal of an amino group from a substrate, producing ammonia (NH3). (Gene Ontology, GO_0019239)

Link: http://amigo.geneontology.org/amigo/term/GO:0019239
Set type: molecular function

Genes (28):
ADA, ADA2, ADAD1, ADAD2, ADAR, ADARB1, ADARB2, ADAT1, ADAT2, AICDA, AMPD1, AMPD2, AMPD3, APOBEC1, APOBEC2, APOBEC3B, APOBEC3F, APOBEC3G, APOBEC3H, CDA, DCTD, FTCD, GDA, GNPDA1, GNPDA2,
MAPDA, RIDA, ZBP1
